Signature: pancreas_Farrow09_5genes_Panc-1CellsvsTDPS
Species: Homo sapiens
Database: GeneSigDB
Description: FIG. 4b. Patterns of gene expression in panc-1 cells vs TDPS .  TDPS and panc-1 cells were grown under standard conditions and RNA isolated to perform microarray analysis and elucidate differential patterns of gene expression. Fold differences were calculated after background levels of expression were subtracted and intensity normalized for housekeeping gene expression.
Tissue: Pancreas
Study organism: Human
Platform: Custom cDNA Array
Source paper: PMID 19726060, Figure4b1

Genes (4):
- CD82 (CD82 molecule)
- PIK3CB (phosphatidylinositol-4,5-bisphosphate 3-kinase catalytic subunit beta)
- ICAM1 (intercellular adhesion molecule 1)
- PDGFA (platelet derived growth factor subunit A)
